# trans-4-hydroxy-L-proline catabolic process

Organism: Rattus norvegicus
Source: Gene Ontology annotations
Aspect: biological process
Evidence codes: IEA electronic annotation; ISO sequence orthology

The chemical reactions and pathways resulting in the breakdown of trans-4-hydroxy-L-proline.

Genes annotated directly (2):
- Hoga1 (4-hydroxy-2-oxoglutarate aldolase 1): involved in, IEA; ISO
- Prodh2 (proline dehydrogenase 2): involved in, ISO

Identifier: GO:0019470
Synonyms: 4-hydroxyproline breakdown; 4-hydroxyproline catabolism; 4-hydroxyproline degradation
Parent terms: is a amino acid catabolic process; is a modified amino acid catabolic process; is a non-proteinogenic amino acid catabolic process
